microRNA set: regulation of epithelial cell apoptotic process (GO:1904035)
Species: Mus musculus
Database: miEAA, GO Annotations indirect mature

microRNAs (2):
- mmu-miR-125b-1-3p
- mmu-miR-216a-5p
